# dioxygenase activity

Organism: Xenopus tropicalis
Source: Gene Ontology annotations
Aspect: molecular function
Evidence codes: IEA electronic annotation

Catalysis of the incorporation of both atoms of molecular oxygen (O2) into the substrate.

Genes annotated directly (1):
- alkbh3 (alkB homolog 3, alpha-ketoglutarate-dependent dioxygenase): enables, IEA

Further genes annotated to more specific terms (85):
- adi1 (acireductone dioxygenase 1)
- adi1l (acireductone dioxygenase 1 like)
- ado (2-aminoethanethiol (cysteamine) dioxygenase)
- alkbh1 (alkB homolog 1, histone H2A dioxygenase)
- alkbh2 (alkB homolog 2, alpha-ketoglutarate-dependent dioxygenase)
- alkbh4 (alkB homolog 4, lysine demethylase)
- alkbh5 (alkB homolog 5, RNA demethylase)
- alox12b (arachidonate 12-lipoxygenase, 12R type)
- alox15b (arachidonate 15-lipoxygenase, type B)
- alox5 (arachidonate 5-lipoxygenase)
- asph (aspartate beta-hydroxylase)
- bbox1 (butyrobetaine (gamma), 2-oxoglutarate dioxygenase (gamma-butyrobetaine hydroxylase) 1)
- bco1 (beta-carotene oxygenase 1)
- bco2 (beta-carotene oxygenase 2)
- bco2l (Putative ortholog of beta,beta-carotene 9',10'-dioxygenase (EC 1.14.99.-) (Beta-carotene dioxygenase 2) (B-diox-II), 1 of 1)
- cdo1 (cysteine dioxygenase type 1)
- egln1 (egl-9 family hypoxia-inducible factor 1)
- egln2 (egl-9 family hypoxia-inducible factor 2)
- egln3 (egl-9 family hypoxia-inducible factor 3)
- ethe1 (ethylmalonic encephalopathy 1)
- fto (FTO alpha-ketoglutarate dependent dioxygenase)
- haao (3-hydroxyanthranilate 3,4-dioxygenase)
- hgd (homogentisate 1,2-dioxygenase)
- hif1an (hypoxia inducible factor 1 subunit alpha inhibitor)
- hpd (4-hydroxyphenylpyruvate dioxygenase)
- hpd-like.2 (4-hydroxyphenylpyruvate dioxygenase like gene 2)
- hpdl (4-hydroxyphenylpyruvate dioxygenase like)
- hspbap1 (HSPB (heat shock 27kDa) associated protein 1)
- ido2 (indoleamine 2,3-dioxygenase 2)
- jmjd4 (jumonji domain containing 4)
- jmjd6 (jumonji domain containing 6)
- jmjd7 (jumonji domain containing 7)
- kdm1a (lysine (K)-specific demethylase 1A)
- kdm2a (lysine (K)-specific demethylase 2A)
- kdm2b (lysine (K)-specific demethylase 2B)
- kdm3a (lysine (K)-specific demethylase 3A)
- kdm3b (lysine (K)-specific demethylase 3B)
- kdm4a (lysine (K)-specific demethylase 4A)
- kdm4b (lysine (K)-specific demethylase 4B)
- kdm4c (lysine (K)-specific demethylase 4C)
- kdm5a (lysine demethylase 5A)
- kdm5b (lysine demethylase 5B)
- kdm5c (lysine demethylase 5C)
- kdm6a (lysine demethylase 6A)
- kdm6b (lysine (K)-specific demethylase 6B)
- kdm7a (lysine (K)-specific demethylase 7A)
- kdm8 (lysine (K)-specific demethylase 8)
- kdma5l (lysine-specific demethylase 5A like)
- LOC100492280 (prolyl 4-hydroxylase subunit alpha-1)
- LOC100494108
- LOC100494678 (arachidonate 15-lipoxygenase B)
- LOC100496875 (hydroperoxide isomerase ALOXE3)
- LOC101733740 (prolyl 3-hydroxylase 1-like)
- LOC101734514 (prolyl 3-hydroxylase 1-like)
- LOC101734646 (prolyl 3-hydroxylase 1-like)
- LOC101734838 (lysine-specific demethylase 5A)
- LOC105945914 (prolyl 3-hydroxylase 1-like)
- LOC116406476 (lysine-specific demethylase 5A-like)
- LOC116406495 (lysine-specific demethylase 5A-like)
- LOC116406978 (lysine-specific demethylase 5A-like)
- LOC116406982 (lysine-specific demethylase 5A-like)
- LOC116408939 (hydroperoxide isomerase ALOXE3-like)
- ogfod1 (2-oxoglutarate and iron dependent oxygenase domain containing 1)
- p3h1 (prolyl 3-hydroxylase 1)
- p3h2 (prolyl 3-hydroxylase 2)
- p3h3 (prolyl 3-hydroxylase 3)
- p4ha1 (prolyl 4-hydroxylase, alpha polypeptide 1)
- p4ha2 (prolyl 4-hydroxylase, alpha polypeptide 2)
- p4ha3 (prolyl 4-hydroxylase subunit alpha 3)
- p4htm (prolyl 4-hydroxylase, transmembrane (endoplasmic reticulum))
- phyh (phytanoyl-CoA 2-hydroxylase)
- pir (pirin)
- plod1 (procollagen-lysine, 2-oxoglutarate 5-dioxygenase 1)
- plod2 (procollagen-lysine, 2-oxoglutarate 5-dioxygenase 2)
- plod3 (procollagen-lysine, 2-oxoglutarate 5-dioxygenase 3)
- ptgs1 (prostaglandin-endoperoxide synthase 1)
- ptgs2 (prostaglandin-endoperoxide synthase 2)
- riox1 (ribosomal oxygenase 1)
- riox2 (ribosomal oxygenase 2)
- rpe65 (retinal pigment epithelium-specific protein 65kDa)
- tdo2 (tryptophan 2,3-dioxygenase)
- tet2 (tet methylcytosine dioxygenase 2)
- tet3 (tet methylcytosine dioxygenase 3)
- tmlhe (trimethyllysine hydroxylase, epsilon)
- tyw5 (tRNA-yW synthesizing protein 5)

Identifier: GO:0051213
Parent terms: is a oxidoreductase activity
Child terms with annotated genes: oxidoreductase activity, acting on single donors with incorporation of molecular oxygen, incorporation of two atoms of oxygen (26); 2-oxoglutarate-dependent dioxygenase activity (60)
